TMEM95 (Homo sapiens): relations recorded in curated interaction databases

TMEM95 interacts with B3GAT3 (BioGRID) [PMID 33961781]; BRK1 (IntAct) [PMID 32814053]; BSCL2 (BioGRID) [PMID 33961781]; CANX (BioGRID) [PMID 33961781]; CIB1 (IntAct/BioGRID) [PMID 32296183]; CLGN (BioGRID) [PMID 33961781]; CMTM6 (BioGRID) [PMID 33961781]; DHODH (BioGRID) [PMID 33961781]; EMC7 (BioGRID) [PMID 33961781]; EXTL3 (BioGRID) [PMID 33961781]; FZD6 (BioGRID) [PMID 33961781]; GPAA1 (BioGRID) [PMID 33961781]; LMBR1 (BioGRID) [PMID 33961781]; METTL9 (BioGRID) [PMID 33961781]; PIGS (BioGRID) [PMID 33961781]; POMGNT1 (BioGRID) [PMID 33961781]; SCAND1 (IntAct/BioGRID) [PMID 32296183]; TMEM186 (BioGRID) [PMID 33961781].